Organism: Mus musculus
Source: miEAA, miRTarBase mature

microRNAs (2):
mmu-miR-17-5p, mmu-miR-541-5p

microRNA set: Aifm1
